Organism: Canis lupus familiaris
Source: Gene Ontology annotations
Aspect: molecular function
Evidence codes: IEA electronic annotation

Genes annotated directly (2):
- EBP: enables, IEA
- EBPL (EBP like): enables, IEA

GO term: cholestenol delta-isomerase activity
Catalysis of the reaction: 5-alpha-cholest-7-en-3-beta-ol = 5-alpha-cholest-8-en-3-beta-ol.
Identifier: GO:0047750
Synonyms: cholestenol D-isomerase activity
Parent terms: is a intramolecular oxidoreductase activity, transposing C=C bonds
